# absent amniotic cavity

Organism: Mus musculus
Source: Mouse Genome Informatics, Mammalian Phenotype annotations of single-gene genotypes

absence of the closed space between the embryo and the amnion which contains the amniotic fluid and is formed by the fusion of the parts of the anterior and posterior amniotic folds

Genes whose perturbation gives this phenotype (6):
- Exoc4 (exocyst complex component 4): Exoc4<Gt(SABetageo4)Sor>/Exoc4<Gt(SABetageo4)Sor> PMID:9441674
- Exosc1 (exosome component 1): Exosc1<em1(IMPC)J>/Exosc1<em1(IMPC)J> PMID:37940010
- Nr5a2 (nuclear receptor subfamily 5, group A, member 2): Nr5a2<tm1Bel>/Nr5a2<tm1Bel> PMID:15014077
- Rab10 (RAB10, member RAS oncogene family): Rab10<tm1Tax>/Rab10<tm1Tax> PMID:25860786
- Rad51 (RAD51 recombinase): Rad51<tm1Hst>/Rad51<tm1Hst> PMID:8943369
- Trim59 (tripartite motif-containing 59): Trim59<tm1Ryag>/Trim59<tm1Ryag> PMID:29467473

Identifier: MP:0012142
Parent terms: is a abnormal amniotic cavity morphology
